GO term: phosphate ion transmembrane transport
Species: Sus scrofa
Database: Gene Ontology annotations
Description: The process in which a phosphate is transported across a membrane.
Identifier: GO:0035435
Synonyms: phosphate ion membrane transport
Parent terms: is a phosphate ion transport; is a transmembrane transport
Child terms with annotated genes: phosphate ion export across plasma membrane (1); mitochondrial phosphate ion transmembrane transport (1)
Aspect: biological process
Evidence codes: IBA biological aspect of ancestor; IEA electronic annotation

Genes annotated directly (8):
- SLC37A2 (solute carrier family 37 member 2): involved in, IBA; IEA
- ANKH (ANKH inorganic pyrophosphate transport regulator): involved in, IEA
- SLC37A1 (solute carrier family 37 member 1): involved in, IBA; IEA
- SLC20A2 (solute carrier family 20 member 2): involved in, IBA
- XPR1 (xenotropic and polytropic retrovirus receptor 1): involved in, IEA
- SLC25A10 (solute carrier family 25 member 10): involved in, IBA
- SLC37A4 (solute carrier family 37 member 4): involved in, IBA
- VDR (vitamin D receptor): involved in, IEA

Further genes annotated to more specific terms (1):
- SLC25A3 (solute carrier family 25 member 3)
